Organism: Homo sapiens
Source: Harmonizome dataset HPO Gene-Disease Associations
Set type: phenotype
Association: gene-phenotype associations by mapping disease genes to disease phenotypes
Measurement: association by data aggregation

Genes (43):
TTC21B, IHH, EIF2AK3, IFT80, CHRNA1, CHRND, IFT172, CCDC8, CUL7, RMRP, LFNG, PTH1R, TRAPPC2, ORC6, TRPV4, RAPSN, DYNC2H1, FLNB, DLL3, IFT140, EVC, WDR19, DYM, HES7, COL2A1,
MESP2, NEU1, BMPER, FGFR3, SBDS, CHRNG, SLC26A2, EVC2, DYNC2I2, ACAN, DYNC2I1, PAPSS2, TBX6, WDR35, TRIP11, ASXL1, FLNA, OBSL1

Set: short thorax
Reduced inferior to superior extent of the thorax. (Human Phenotype Ontology, HP_0010306)
Link: http://compbio.charite.de/hpoweb/showterm?id=HP:0010306
